16397233-Table2
Homo sapiens, Harmonizome dataset GeneSigDB Published Gene Signatures

Study: PMID:16397233
Link: http://genesigdb.org/genesigdb/signaturedetail.jsp?signatureId=16397233-Table2
Set type: PubMedID
Association: gene-PubMedID associations by PubMedID of publication reporting gene signature
Measurement: association by data aggregation

Genes (93):
- ACKR1 (atypical chemokine receptor 1 (Duffy blood group))
- ACVRL1 (activin A receptor like type 1)
- ADCY4 (adenylate cyclase 4)
- ADD1 (adducin 1)
- ADGRG1 (adhesion G protein-coupled receptor G1)
- AP1B1 (adaptor related protein complex 1 subunit beta 1)
- ARAP3 (ArfGAP with RhoGAP domain, ankyrin repeat and PH domain 3)
- ARHGAP45 (Rho GTPase activating protein 45)
- ARRB1 (arrestin beta 1)
- ART3 (ADP-ribosyltransferase 3 (inactive))
- ATP2C1 (ATPase secretory pathway Ca2+ transporting 1)
- BMP2 (bone morphogenetic protein 2)
- BMP6 (bone morphogenetic protein 6)
- CAVIN2 (caveolae associated protein 2)
- CDKN1C (cyclin dependent kinase inhibitor 1C)
- CDR2L (cerebellar degeneration related protein 2 like)
- COL13A1 (collagen type XIII alpha 1 chain)
- CSNK1G2 (casein kinase 1 gamma 2)
- CTNND1 (catenin delta 1)
- DAB2IP (DAB2 interacting protein)
- DDAH2 (DDAH family member 2, ADMA-independent)
- DNASE1L3 (deoxyribonuclease 1L3)
- DPP4 (dipeptidyl peptidase 4)
- EPN2 (epsin 2)
- FAM167B (family with sequence similarity 167 member B)
- FSCN1 (fascin actin-bundling protein 1)
- GATA2 (GATA binding protein 2)
- GIMAP1 (GTPase, IMAP family member 1)
- GJA4 (gap junction protein alpha 4)
- GNAI2 (G protein subunit alpha i2)
- GNB1 (G protein subunit beta 1)
- HDAC1 (histone deacetylase 1)
- HDAC7 (histone deacetylase 7)
- HLX (H2.0 like homeobox)
- HMBOX1 (homeobox containing 1)
- HPGD (15-hydroxyprostaglandin dehydrogenase)
- HYAL2 (hyaluronidase 2)
- IGFBP7 (insulin like growth factor binding protein 7)
- IL16 (interleukin 16)
- ITPKB (inositol-trisphosphate 3-kinase B)
- KANK3 (KN motif and ankyrin repeat domains 3)
- KLC1 (kinesin light chain 1)
- LAMB2 (laminin subunit beta 2)
- LDB2 (LIM domain binding 2)
- LDHB (lactate dehydrogenase B)
- LTBP4 (latent transforming growth factor beta binding protein 4)
- MEIS1 (Meis homeobox 1)
- MTSS2 (MTSS I-BAR domain containing 2)
- MYO6 (myosin VI)
- NR2F1 (nuclear receptor subfamily 2 group F member 1)
- NUMB (NUMB endocytic adaptor protein)
- PCDHGA11 (protocadherin gamma subfamily A, 11)
- PEA15 (proliferation and apoptosis adaptor protein 15)
- PIP4P2 (phosphatidylinositol-4,5-bisphosphate 4-phosphatase 2)
- PKD2 (polycystin 2, transient receptor potential cation channel)
- PLA2R1 (phospholipase A2 receptor 1)
- POLR2A (RNA polymerase II subunit A)
- PPP1R2 (protein phosphatase 1 regulatory inhibitor subunit 2)
- PRKCQ (protein kinase C theta)
- PTCH2 (patched 2)
- PTP4A3 (protein tyrosine phosphatase 4A3)
- RAB11A (RAB11A, member RAS oncogene family)
- RAMP2 (receptor activity modifying protein 2)
- RARG (retinoic acid receptor gamma)
- RFK (riboflavin kinase)
- RPS6KA2 (ribosomal protein S6 kinase A2)
- RRAS (RAS related)
- SEPTIN4 (septin 4)
- SLC39A8 (solute carrier family 39 member 8)
- SMAD6 (SMAD family member 6)
- SMAD7 (SMAD family member 7)
- SOX17 (SRY-box transcription factor 17)
- SOX18 (SRY-box transcription factor 18)
- SPEF1 (sperm flagellar and cilia associated 1)
- STX2 (syntaxin 2)
- STXBP1 (syntaxin binding protein 1)
- TCF3 (transcription factor 3)
- TDRP (testis development related protein)
- TEK (TEK receptor tyrosine kinase)
- TGFB1I1 (transforming growth factor beta 1 induced transcript 1)
- THRA (thyroid hormone receptor alpha)
- TIAM1 (TIAM Rac1 associated GEF 1)
- TINAGL1 (tubulointerstitial nephritis antigen like 1)
- TMBIM1 (transmembrane BAX inhibitor motif containing 1)
- TNFAIP1 (TNF alpha induced protein 1)
- TNS2 (tensin 2)
- TRIM47 (tripartite motif containing 47)
- VAPB (VAMP associated protein B and C)
- VPS52 (VPS52 subunit of GARP complex)
- WARS1 (tryptophanyl-tRNA synthetase 1)
- ZBTB46 (zinc finger and BTB domain containing 46)
- ZFPM1 (zinc finger protein, FOG family member 1)
- ZNRF1 (zinc and ring finger 1)
